Cell type: ly Endothelial cells
Species: Homo sapiens
Database: xCell

Signature 1 from FANTOM (8):
CLEC1A, DIPK2B, FLT4, HYAL2, KANK3, MYCT1, ROBO4, SOX18

Signature 2 from FANTOM (41):
- KDR (kinase insert domain receptor)
- FEZ2 (fasciculation and elongation protein zeta 2)
- MRPL17 (mitochondrial ribosomal protein L17)
- MYL2 (myosin light chain 2)
- CLDN5 (claudin 5)
- NOTCH4 (notch receptor 4)
- TIE1 (tyrosine kinase with immunoglobulin like and EGF like domains 1)
- HYAL2 (hyaluronidase 2)
- BMX (BMX non-receptor tyrosine kinase)
- TEK (TEK receptor tyrosine kinase)
- RASIP1 (Ras interacting protein 1)
- KANK3 (KN motif and ankyrin repeat domains 3)
- DIPK2B (divergent protein kinase domain 2B)
- POMGNT1 (protein O-linked mannose N-acetylglucosaminyltransferase 1 (beta 1,2-))
- CD93 (CD93 molecule)
- RHOC (ras homolog family member C)
- SEMA6B (semaphorin 6B)
- ROBO4 (roundabout guidance receptor 4)
- CLEC1A (C-type lectin domain family 1 member A)
- ACVRL1 (activin A receptor like type 1)
- ERG (ETS transcription factor ERG)
- TMEM39B (transmembrane protein 39B)
- FUS (FUS DNA/RNA binding protein)
- NETO2 (neuropilin and tolloid like 2)
- MMRN2 (multimerin 2)
- TNFSF18 (TNF superfamily member 18)
- MMRN1 (multimerin 1)
- RALA (RAS like proto-oncogene A)
- LYVE1 (lymphatic vessel endothelial hyaluronan receptor 1)
- EMCN (endomucin)
- CETP (cholesteryl ester transfer protein)
- KALRN (kalirin RhoGEF kinase)
- FLT4 (fms related receptor tyrosine kinase 4)
- N4BP3 (NEDD4 binding protein 3)
- MYCT1 (MYC target 1)
- MAPK12 (mitogen-activated protein kinase 12)
- ARHGEF15 (Rho guanine nucleotide exchange factor 15)
- SOX18 (SRY-box transcription factor 18)
- PLVAP (plasmalemma vesicle associated protein)
- ANGPT2 (angiopoietin 2)
- GPR4 (G protein-coupled receptor 4)

Signature 3 from FANTOM (13):
- ANGPT2 (angiopoietin 2)
- CLEC1A (C-type lectin domain family 1 member A)
- DIPK2B (divergent protein kinase domain 2B)
- FEZ2 (fasciculation and elongation protein zeta 2)
- FLT4 (fms related receptor tyrosine kinase 4)
- HYAL2 (hyaluronidase 2)
- KALRN (kalirin RhoGEF kinase)
- KANK3 (KN motif and ankyrin repeat domains 3)
- MAPK12 (mitogen-activated protein kinase 12)
- MYCT1 (MYC target 1)
- ROBO4 (roundabout guidance receptor 4)
- SOX18 (SRY-box transcription factor 18)
- TEK (TEK receptor tyrosine kinase)

Signature 1 from HPCA (12):
- ARHGEF15 (Rho guanine nucleotide exchange factor 15)
- CLDN5 (claudin 5)
- CLEC1A (C-type lectin domain family 1 member A)
- GJA4 (gap junction protein alpha 4)
- HYAL2 (hyaluronidase 2)
- KANK3 (KN motif and ankyrin repeat domains 3)
- MMRN2 (multimerin 2)
- ROBO4 (roundabout guidance receptor 4)
- SELE (selectin E)
- TIE1 (tyrosine kinase with immunoglobulin like and EGF like domains 1)
- TNFSF18 (TNF superfamily member 18)
- VWF (von Willebrand factor)

Signature 2 from HPCA (9):
CLDN5 GJA4 KANK3 MMRN2 ROBO4 SELE TIE1 TNFSF18 VWF

Signature 3 from HPCA (14):
ARHGEF15, CLDN5, CLEC1A, FLT4, GJA4, HYAL2, KANK3, MMRN2, ROBO4, SELE, TIE1, TNFSF18, TPM3, VWF
